Organism: Rattus norvegicus
Source: MSigDB C2, Enrichment Map gene sets
Note: members projected from human orthologs

Genes (28):
Apaf1, Bcl2, Bid, Birc2, Birc3, Casp3, Casp6, Casp7, Casp8, Casp9, Cflar, Chuk, Dffa, Dffb, Fadd, Gas2, Lmna, Map3k14, Nfkb1, Nfkbia, Rela, Ripk1, Sptan1, Tnfrsf25, Tnfsf10,
Tradd, Traf2, Xiap

Pathway: BIOCARTA_DEATH_PATHWAY
